# increased mitotic recombination at rDNA

Organism: Schizosaccharomyces pombe
Source: PomBase single-locus phenotype annotations

A cellular process phenotype in which the occurrence of mitotic recombination is increased at ribosomal DNA.

Genes whose perturbation gives this phenotype (5):
- ccr4 (CCR4-Not complex subunit Ccr4): ccr4delta (deletion, reporter gene assay) PMID:26942678
- swi6 (heterochromatin (HP1) family chromodomain protein Swi6): swi6delta (deletion, reporter gene assay) PMID:19158664
- rad52 (DNA recombination mediator Rad52 (previously Rad22)): rad52delta (deletion, reporter gene assay) PMID:19158664
- erh1 (protein erh1): erh1delta (deletion, reporter gene assay) PMID:26942678
- smc6 (Smc5-6 complex SMC P-loop ATPase subunit Smc6): smc6-X (amino_acid_mutation, Not assayed or wild type, reporter gene assay) PMID:19158664

Identifier: FYPO:0005868
Synonyms: increased mitotic recombination at rDNA during vegetative growth; increased mitotic recombination at ribosomal DNA
Parent terms: is a increased mitotic recombination
